# oligopeptide export from mitochondrion

Organism: Arabidopsis thaliana
Source: Gene Ontology annotations
Aspect: biological process
Evidence codes: IBA biological aspect of ancestor

The process in which an oligopeptide is transported out of the mitochondrial matrix. Oligopeptides are molecules that contain a small number (2 to 20) of amino-acid residues connected by peptide linkages.

Genes annotated directly (1):
- ABCB28 (non-intrinsic ABC protein 8): involved in, IBA

Identifier: GO:0090374
Parent terms: is a oligopeptide transmembrane transport
